Organism: Homo sapiens
Source: Enrichr library Jensen DISEASES
Set type: genes associated with a disease
Resource: http://diseases.jensenlab.org/

Genes (10):
TLR3, CD8A, POLR1HASP, KRT3, HSPG2, FASLG, NFKBIZ, HLA-B, PSORS1C1, PTGER3

Set: Stevens-Johnson syndrome
